Organism: Homo sapiens
Source: Harmonizome dataset GAD Gene-Disease Associations
Set type: disease
Association: gene-disease associations curated from genetic association studies
Measurement: genetic association by data aggregation from genome-wide association and other genetic association studies

Genes (7):
- GSTM1 (glutathione S-transferase mu 1)
- MTHFR (methylenetetrahydrofolate reductase)
- XRCC1 (X-ray repair cross complementing 1)
- GSTT1 (glutathione S-transferase theta 1)
- MPO (myeloperoxidase)
- NQO1 (NAD(P)H quinone dehydrogenase 1)
- MTRR (5-methyltetrahydrofolate-homocysteine methyltransferase reductase)

Set: lung cancer; homocysteine
disease cluster belonging to disease group cancer (Genetic Association Database)
